Organism: Homo sapiens
Source: Enrichr library Rare Diseases AutoRIF ARCHS4 Predictions
Set type: genes associated with a disease
Resource: https://amp.pharm.mssm.edu/geneshot/

Genes (200):
ABCD1, ABR, ABTB2, ACOD1, ACP2, ACSL1, ADORA2A, AMPD3, ARHGAP31, ARHGEF10L, ARHGEF11, ARHGEF2, ARL8A, ATP13A3, ATRN, ATXN7L3, B4GALT5, BCL3, C1QA, C1QC, C3AR1, CCR5, CCRL2, CD163, CD274,
CD276, CD68, CD81, CDC42BPB, CEBPB, CHMP4B, CLIP2, CMKLR1, CSF1R, CTIF, CTSB, CTSD, CTSL, CTSZ, CXCL3, CXCL8, CYP27A1, DAGLA, DENND5A, DHX58, DNAJC5, DOCK4, DOT1L, DRAM1, EHD1,
EMILIN2, ENG, EPB41L3, FAM168A, FAM20C, FCGRT, FLVCR2, FOLR2, FOSL2, FTL, GAA, GAS7, GNAI2, GNB1, GNS, GPR84, GRAMD1A, GRINA, GRN, H6PD, HCK, HELZ2, HTRA1, ICAM1, IER3,
IFI30, IFNGR2, IGF2R, IL1B, IL1RN, IL27, IRAK2, KMO, LACTB, LAMP1, LGMN, LHFPL2, LILRB2, LILRB4, LILRB5, LRP1, LSS, MAN2B1, MAP4, MAP4K4, MAP7D1, MAPKAPK2, MEGF8, METRNL, MGAT1,
MGRN1, MMP14, MMP19, MMP9, MRAS, MRC2, MSC, MTSS2, MYO9B, NACC2, NCOR2, NDST1, NECTIN2, NFE2L1, NFKB2, NINJ1, NIPAL4, NPL, NRP2, NUCB1, OASL, OGFR, OGFRL1, OLFML2B, OSCAR,
PFKFB3, PIK3R5, PILRA, PIP5K1C, PLAUR, PLD3, PLEKHM2, PLEKHO1, PLEKHO2, PLXND1, PNPLA6, PPARD, PPP1R12C, PRKACA, PSAP, PTGS2, PTX3, PXDC1, RAB35, RAB7B, RAPGEF1, RASSF4, RELB, RGL1, RIPK1,
RNASE1, RNF19B, SBNO2, SCAF1, SDF4, SELENON, SEMA6B, SERPINB2, SH3PXD2B, SIGLEC1, SIGLEC9, SIRPA, SKI, SLAMF7, SLC15A3, SLC2A6, SLC43A2, SLCO2B1, SOCS3, SOD2, SPHK1, SPSB1, SQOR, SRC, STAB1,
TAOK2, TFE3, TICAM1, TIMP2, TLR2, TMEM127, TMEM63B, TNFAIP2, TNFRSF1B, TNIP1, TNS3, TOM1, TPCN1, TRAF1, TRIP10, TSPAN4, TTYH3, TYMP, USP12, VIM, VSIG4, ZC3H12A, ZC3H7B, ZNF710, ZSWIM8

Set: Enolase deficiency type 3
